Trismus
Homo sapiens, Enrichr library GeDiPNet 2023

Set type: genes associated with a disease
Resource: http://gedipnet.bicnirrh.res.in/

Genes (16):
- MYMK (myomaker, myoblast fusion factor)
- MYH8 (myosin heavy chain 8)
- HSPG2 (heparan sulfate proteoglycan 2)
- TPM2 (tropomyosin 2)
- CRLF1 (cytokine receptor like factor 1)
- PRRT2 (proline rich transmembrane protein 2)
- BCHE (butyrylcholinesterase)
- PNKD (PNKD metallo-beta-lactamase domain containing)
- SLC25A42 (solute carrier family 25 member 42)
- SF3B4 (splicing factor 3b subunit 4)
- IRF2BPL (interferon regulatory factor 2 binding protein like)
- LIFR (LIF receptor subunit alpha)
- PHGDH (phosphoglycerate dehydrogenase)
- GBA1 (glucosylceramidase beta 1)
- PSAT1 (phosphoserine aminotransferase 1)
- EDNRA (endothelin receptor type A)
